Compounds and their targets, DGIdb
Organism: Homo sapiens

Dihydroisoquinoline carboxamide analog 1: P2RX7 (TTD)
Indole carboxamide derivative 1: P2RX7 (TTD)
PMID27724045-Compound-14: P2RX7 (TTD)
PMID27724045-Compound-15: P2RX7 (TTD)
PMID27724045-Compound-29: P2RX7 (TTD)
PMID27724045-Compound-33: P2RX7 (TTD)
Thiazole derivative 5: P2RX7 (TTD)
Triazolo-pyrazinone derivative 1: P2RX7 (TTD)
Benzamide derivative 12: P2RX7 (TTD)
Benzamide derivative 13: P2RX7 (TTD)
Bicyclic heteroaryl amide derivative 1: P2RX7 (TTD)
EVT 401: P2RX7 (TTD)
Fused triazoloamino-phenyl analog 1: P2RX7 (TTD)
Heterocyclic-fused piperazine derivative 1: P2RX7 (TTD)
Imidazolidine derivative 1: P2RX7 (TTD)
Piperazine derivative 6: P2RX7 (TTD)
PMID27724045-Compound-19: P2RX7 (TTD)
Quinoline derivative 10: P2RX7 (TTD)
Tetrazole derivative 1: P2RX7 (TTD)
Triazole derivative 2: P2RX7 (TTD)
Chlorobenzamide derivative 2: P2RX7 (TTD)
Fluorophenyl-substituted heterocyclic amide analog 1: P2RX7 (TTD)
Quinoline derivative 12: P2RX7 (TTD); KCNH2 (TTD)
Quinoline derivative 11: P2RX7 (TTD); KCNH2 (TTD)
Quinoline derivative 13: P2RX7 (TTD); KCNH2 (TTD)
EVT-401: P2RX7 (TdgClinicalTrial)
GSK1482160: P2RX7 (inhibitor, modulator, negative modulator; ChEMBL, GuideToPharmacology, TTD)
AZ10606120: P2RX7 (inhibitor, modulator; GuideToPharmacology)
EVT401: P2RX7 (inhibitor; ChEMBL)
CE-224535: P2RX7 (inhibitor; ChEMBL, TTD)
AZD9056: P2RX7 (inhibitor; ChEMBL, TTD)
JNJ-54175446: P2RX7 (inhibitor; ChEMBL, TTD)
GSK1370319A: P2RX7 (inhibitor; GuideToPharmacology)
BRILLIANT BLUE G: P2RX7 (inhibitor; GuideToPharmacology)
AZ11657312 (SALT FREE): P2RX7 (inhibitor; GuideToPharmacology)
A438079: P2RX7 (inhibitor; GuideToPharmacology)
A839977: P2RX7 (inhibitor; GuideToPharmacology)
A740003: P2RX7 (inhibitor; GuideToPharmacology)
ITH15004: P2RX7 (inhibitor; GuideToPharmacology)
COMPOUND 16I [PMID: 31525963]: P2RX7 (inhibitor; GuideToPharmacology)
